Organism: Homo sapiens
Source: Harmonizome dataset Klijn et al., Nat. Biotechnol., 2015 Cell Line Gene Expression Profiles
Set type: cell line
Association: gene-cell line associations by differential expression of gene across cell lines
Measurement: gene expression by RNA-seq

High expression (1641):
BCL2A1, MRPL39, AKAP5, KATNBL1P6, RPSAP9, ASCC1, CIMAP2, EIF4ENIF1, BTNL9, PPP1R2B, SNAP23, BIK, GRHPR, PRKRA, MAPK1IP1L, MOB1A, RPL13AP5, TNIP2, BPNT1, SPATA9, NFKB1, CIMIP7, LINC00324, MIR4263, PCED1B,
SS18L2, VCPKMT, SACM1L, CREB1, ARPC2, LOC390937, CHAC2, NEK6, IFT54, POTEI, PRPSAP2, LDAH, CAAP1, ACTR3, SRSF10, TRMT10A, POTEJ, KCNIP2-AS1, DNAJB6, TSLIG1, SMG1P2, MIR7-1, RPP38-DT, ASMTL-AS1, IDI2-AS1,
LYSMD2, WAPL, CASTOR3P, PPP5D1P, GTF2H2C, KBTBD8, RAB9A, NSMCE3, TVP23A, PUS10, RWDD4, RAP2A, USP12, FEZ1, TRNT1, LOC644936, RAB3GAP2, CATIP, LOC100506248, ZNF563, RGS2, VCPIP1, NUP35, LOC727896, MTMR14,
FABP5, EFCAB10, SGO1, ESCO2, SLC25A19, PSPC1, PMCH, HAUS8, UBE2G1, MBD2, DNAJA2, TSLIG3B, OTULIN, AKAP17A, ELL3, SRSF3, PITPNC1, CCDC138, FYTTD1, GMEB1, MRPS31, SLC25A33, PPP1R7, TMEM183BP, HDAC1,
CCDC28B, RAN, SWAP70, MAP2K6, ZNF782, APLF, ZNG1F, GTF2H2C_2, CRLF3, GTF2H2, RFTN1, BOLA2B, LOC649330, RPS17, HNRNPA3P1, DUSP2, SEC61B, MIR1244-2, CORO1A, HNRNPCL1, CD58, MIR1244-1, FAAHP1, C2orf76, PPM1A,
RPS15A, SELENOT, GINS3, TFB1M, MDFIC, HEATR4, SNORA53, PSMD9, MTF2, RAB8B, SNORA7A, BOLA2, LOC100506023, C21orf91-OT1, ASMTL, LOC374443, UBE2D2, PRPF38A, THOC3, PMS2P4, UBE2D3, ACAT2, PRKCH, ZFAND4, CUL3,
GABARAPL2, MFAP1, LIPT1, IDI1, UQCRHL, HPF1, H3-3A, NSUN6, SNORD125, PIP4K2A, MIR3653, APOL3, LOC100287042, ZBTB14, HP11026, ACTR6, IRAK1BP1, OGG1, LOC100130950, PINX1, SNORD24, C1orf50, ENO4, EIF3CL, MMAA,
PBX4, SCIMP, FRG1, LOC100287329, RINT1, SNORA14B, LSM6, MAP3K8, METTL25, IZUMO4, PMS2P2, WDR4, LOC100129518, RBM45, ZNF815P, HSPA14, QTMAN, LOC440600, PA2G4P4, VAC14-AS1, ZNF143, MIR3198-2, MIR3618, MIR922, ERICH6,
PKD2L2, SMC5, DNAH7, RPL6, HNRNPA1P10, ZNF81, REL, ABCA15P, MMADHC, LOC100506713, PDCL3, NOPCHAP1, RPL21, MTERF4, LPXN, ATXN10, EIF3IP1, MIOS, ZNF442, PNKD, UQCRH, SERPINB9, FANCD2OS, RAP1A, NGLY1,
UBE2MP1, MIR4426, SRSF7, MSL3, TSPAN33, KDM2B, FAM111B, BCAS4, SPC25, FAM107B, COX17, SMIM20, VASP, TNFAIP8, LCP1, UPB1, TEX9, ENTPD1-AS1, PTMA, MIR4469, EGR2, RPS3A, NCOA1, SNORA20, H3P6,
SLC25A46, UBXN2A, LOC341056, FANK1, METTL14, LOC100652897, C11orf65, GMNN, MCUB, RNGTT, PPP3CB, NOP14-AS1, ZNF17, MDS2, ZNF207, CD22, CSK, SNORD50A, MPV17L2, SPCS2P4, LDHC, VASH2, PPP4R2, POPDC2, TMA16,
HCLS1, CMC1, SIAH2, C2orf42, DENND4A, ARL5A, TIMM23B, SLC25A17, AFMID, FAM76A, CASP3, CYRIB, PPTC7, STARD7, CAMKK2, TCEANC, CXCR5, SKP1P2, DNAJC8, ESR2, RPL10A, RNF5P1, MRS2, CBR4, SLX1A-SULT1A3,
C2orf69, ARRDC3-AS1, FLJ13224, FAM76B, CATSPERD, CREM, LCK, SAAL1, STAT4, SNORA3A, TRA2A, ARPC3, STAG3, ACSF3, LYAR, SFT2D1, C1D, LRR1, RPRD1B, CAB39, WTAP, MTRNR2L8, LOC284837, KCNIP2, MOB3A,
PDE12, ZCCHC10, DENND2D, DUSP11, LSM12, HAT1, CHADL, FDXACB1, ZBTB1, SNORA69, SNORD103B, SNORD50B, SLBP, SNRPG, RYR1, ARPC4-TTLL3, IFI30, CDC26, MIR632, SNORD100, LOC100288842, NDUFAF4, WDR76, SNORD42B, SNORD69,
USP50, HMCES, RPL39, MIR4741, CCDC126, HSD17B7, ASB14, ZNF684, PPP1R8, CPNE3, TERF2, APOBEC3D, H4C3, PDK3, MRPL32, BCL6, ANAPC10, MIR4723, LHFPL2, CGRRF1, CCDC167, MAST3, RASGRP1, CHMP4A, KPNA3,
MAP4K1, SUMO1P3, TBC1D22A, SLX1A, TCF7, RUSC1-AS1, ARL17A, C12orf60, POLR1E, NECAP2, NRBF2, AURKAP1, TFEB, NKAPP1, RAMAC, DUT, SETD9, LOC100294341, LOC643770, SEC22A, TIPIN, CENPM, KGD4, FAS, RAET1K,
RBX1, SYNC, THUMPD2, TFAM, LMNB1, ZNF786, TAMM41, CCM2, GCSH, YAF2, SEPSECS-DT, TRAF1, PGM5P2, EED, SNORD102, STK17B, ENTPD1, SNORA31, TRA2B, COMMD8, C10orf143, TIAM2, POLN, RO60, RIOK1,
USP7, RASSF2, CD83, PHF6, GABPA, SNX11, CPNE5, FDPS, TRNAU1AP, GRSF1, RPL23AP7, ZBTB25, EFCAB14-AS1, MCM9, CDC42SE2, TTI2, LOC100506562, GDI2, THG1L, MIR1291, MTFR2, NUTM2A-AS1, PARN, CNOT9, PPP6C,
DDX6, UTP15, RBM26-AS1, POMP, DNAI7, SNORA2C, NSA2, EPM2A, GPN3, SNX31, GTF2IRD2P1, ZFAT, ELK4, ACTR2, NIFK, H2BC13, HNRNPA3, RPS28, CFAP20DC, OMA1, HPRT1, CHCHD4, ZBTB43, NPIPB5, MED31,
SLC6A16, SULT1A3, AGFG1, API5, NACA2, DIMT1, TIMM21, ANP32CP, RPL23P8, LEKR1, RFESD, RABGAP1L, POLR2D, SHQ1, CRYGS, ERH, INPP5B, CDCA7, SNORD16, BIRC3, MIR4639, LINC00987, ITSN2, USP6, RNF138P1,
TRIM69, ZNF561-AS1, INTS6, RHOG, ANAPC4, LOC100508408, TNFRSF13C, MALT1, LOC407835, LAPTM5, KATNAL1, ISY1-RAB43, SDHD, APIP, KLLN, RELB, CCNC, BATF3, MITD1, PSMA2, LOC731605, SNRPE, ZNF430, DLEU2, STKLD1,
THAP1, JAK2, SNORD6, RAB33B, GATM, FAM185A, LOC100506083, LOC389247, MRPL1, GNA13, SNRNP40, NT5DC1, IL4I1, FDFT1, ISY1, LOC100506235, UVRAG, CD72, POLR3K, MT-TN, ZNF18, NIN, ZNG1E, MRPL42, PIK3AP1,
PPP1CC, PASK, EDRF1, TRDMT1, PARP11, PAG1, FAM156A, USP30-AS1, LOC100507258, ZNF487, ARHGAP44, FTX, PCGF5, SNORA65, IL32, SATL1, SLIRP-OT1, EYA3, ACADM, TIFA, SARNP, PTEN, HSP90AB3P, SMIM45, CBFB,
PNLDC1, ZBTB32, ASB13, EIF5AL1, MIR3620, LINC00852, ME2, ZNG1A, PLEKHA3, VRK1, AP5M1, ARPC4, SLC43A2, SEPTIN1, MKNK2, MIR1306, MAGOH, SPHAR, CCDC69, SNAPC5, NDUFAF7, MIS12, WEE1, HAUS2, LOC100507002,
SRP54-AS1, H4C16, EXOSC7, GDPGP1, TMED8, HNRNPK, FOXO3B, SUMO2, GTF2B, PIN4P1, BFSP2, MIR1307, RPS7, PPM1M, LOC646778, MTRF1L, NEIL1, HMGB1, PEX3, SLC25A51, SHLD1, SNORA66, SNRNP25, FYN, SEMA4A,
HMGCS1, BCLAF1, ZNF654, P2RX5, ZFAT-AS1, SNORD15A, CYFIP2, PLGRKT, COPS4, SIRT1, ZNF26, MTERF3, LOC100506544, PER2, NAPSA, RNF4, KCNRG, ZNF485, DNAJB5, COMMD1, OSBPL11, ZNF709, CCNA2, ELAC1, ZBTB49,
PSMA3, HECTD2, LOC100130331, WDR89, TEC, GIN1, PPP4R3B, CCNH, EIF1B-AS1, MT-TI, CCNB2, WDR36, MAP2K1, H2AC20, AFTPH, PDHB, CDKN3, RPL3, NUP210L, MIR4685, PRKCE, ZNF318, MTRES1, PPWD1, LOC554249,
TRMT44, SOCS4, CYTH1, FOXN2, DBIL5P, PABPC3, LOC646626, LOC100128164, LOC100129216, RBBP4, MED28, NPIPB11, PP2D1, FGF7P3, SNORD15B, SNORA27, TOMM20L, SRP19, TOP1P1, EEF1E1-BLOC1S5, RPS13, CAPZA1, SEH1L, UBA3, NAGK,
SOWAHD, CDCA2, SRSF1, RAB30, TLR1, NMD3, LOC100506679, MAP1LC3B2, SOD1, PLCG2, PARPBP, LITATS1, GON7, BLM, CKS2, LINC00652, SMIM8, MT-TQ, ZFP69, SYNE3, HARBI1, AEBP2, GRB2, ZNF581, SEPTIN7,
ESD, MRPL22, YY1, PSMG2, MIR3682, H4C5, DDHD1, BMP2K, GINS2, LRRC40, MAT2B, MTPAP, GAR1, ZNF658, CCZ1, ZNF543, NAA15, GPR137B, INIP, PIN4, ELAVL1, SNORD98, DR1, RPL4, DCP2,
DBI, CERS4, SNORD4A, NIFK-AS1, GTF3C6, TYMP, EPS15L1, HASPIN, IMP4, ANKRD33B, SPAG17, TERF2IP, ZBTB24, SNORD17, MT-TD, ZBTB2, PMAIP1, SNAI3-AS1, LOC100130856, TENT4B, MGC16142, CHIC2, METTL21A, PJVK, GTF2H1,
CMA1, RAB21, LOC729162, ZNF267, ADNP2, YBX3P1, GHRLOS, C16orf46, NDUFAF1, S1PR2, LOC440300, CFAP251, TOE1, MBLAC1, FLVCR1-DT, FLJ21408, PLK4, TMEM123, PELI1, RPL18A, ANKRD13A, ADORA2A-AS1, DCK, RPUSD2, LPAR5,
CEP135, LPP-AS2, HELB, RNF168, NRL, CYB5R4, LGALS8-AS1, PKD1L1, FBXO10, PGGT1B, FNBP1, GTPBP6, ATP5PB, NUFIP1, FMO4, UBOX5-AS1, SGTB, STX17-AS1, RPL19P12, IFT25, HELQ, RAD51L3-RFFL, SNORA68, SNRPD1, GCHFR,
VRK2, MAP3K7CL, ZBED1, MIR4657, KAT6B, NDUFAF6, TNFRSF10A-DT, SNORA23, RPL26L1, CFAP58, CTSH, RASGRP3, EFCAB5, HVCN1, LOC642441, UBXN11, STK4, RMDN2, APPL1, RGS10, CD99P1, GCA, LOC285074, SCARNA9, SLC25A32,
DZANK1, ASNSD1, CETN3, SOS1-IT1, PCNA-AS1, SNORA75, ZNF354A, PUDP, OSTF1, SPDYA, RCHY1, LRRC39, CLEC2D, ZNF84, DTNBP1, SERPINE3, ISCA1, LOC642361, TPI1P2, MRPL50, LOC100133331, FTO-IT1, TSPOAP1-AS1, PIH1D2, CD79A,
NAT1, ACRV1, MTMR9, LOC646999, APOBEC3F, EIF3F, LOC100507634, NUP88, LOC400927, ICMT-DT, PIK3CD, KBTBD3, PLEKHF2, RAD51B, FBXO48, KRABD5, MIR4775, LTB, DDX39A, NCKAP1L, SLC25A42, CCDC12, DBF4, MYBPC3, OIP5-AS1,
BLOC1S4, UBL7-DT, LEAP2, LAP3, CRSP8P, PDE8B, RTRAF, SNORD94, FOCAD, RNF34, SLC25A3, PADI2, RAB35, LOC100294145, DMC1, PDS5A, CCDC59, PRDM15, ZNF490, PTPN2, RNA28S5, EEPD1, FOXO1, SUV39H2, RABL2B,
ING2, SFXN1, MIR573, RAB8A, AFG1L, NFATC1, SNORD119, CD27, NR3C1, C6orf52, MTRNR2L2, CENPW, HLA-DOB, LAMTOR3, EXOSC9, ZNF564, MIR4750, DLG5-AS1, SPDYE3, ELP6, MEF2B, MIR3654, TIMM10, SNORA33, RFFL,
RMDN1, SNORA50A, WRAP53, GRK3, CDC42, MED26, ZNF596, UNC119, BLOC1S5, MIR1227, PTCD2, SLC71A3P, TMEM243, BORCS8-MEF2B, DYNC1LI1, LLPH, ARL14EP, GTF2E2, TEFM, SMU1, HYPK, RPL23AP82, CCDC122, MLH1, BCL7A,
RHOA, HDIP1, ZUP1, MAP3K7, NSDHL, PPID, NRF1, ATP5PF, WSB1, SNRPD3, RPL7, RPS2, SLC39A8, PIK3R1, SAP30, SMAD5-AS1, TTC9, ATP5MC3, ZRSR2, LINC00310, CHUK, SEL1L3, MIR3661, MIR4667, MT-TS1,
SNRNP27, GCSAM, IGFALS, PYROXD1, RITA1, GLMN, EAF2, SLC25A5-AS1, CYB561A3, VPS33A, UBE2I, UBE2R2, STX18-AS1, DORIP1, PRPF18, MRPL44, MRPS18C, NPAT, USP1, TTC27, NDUFB3, AURKB, WIPF1, MACROD2, PNRC2,
MVK, NSMCE1, CNOT10, YEATS4, STARD7-AS1, ARMC1, NUDT4B, LY75-CD302, CLEC4A, NUS1, PARK7, MARS2, TBPL1, LOC100335030, LOC732360, ST3GAL2, FBXL3, GABPB1, ZNF800, NUP37, LOC728323, C3orf38, TDG, ZNF101, DDX20,
NUBP1, HSCB, UBE3D, PPP3CC, RPS11, METTL5, SUMO1, ZXDA, NAF1, GCFC2, APOM, ZNF286B, RIOX1, CENPQ, ATP5F1EP2, HNRNPH3, RRM2, MIR761, TANK, PPIL3, LOC100132352, LOC100132287, SENP8, EEF1E1, LOC100128908,
STK38L, NFKBIE, ATG3, ARIH2OS, MAPK8, SNORA84, ST7-AS2, THAP9, GPHRA, AMFR, ZNF799, RYBP, LBR, LOC285819, LOC644961, SMNDC1, RPL7A, PPHLN1, LOC100131655, ACAP1, BAK1, PAXIP1-AS2, NDUFA12, FAM81A, TPRKB,
ERICH1, RPS18, FAM114A2, KIF26B, CCNDBP1, ST20-AS1, HERPUD1, EEF1AKMT1, PFN1, SP3, LOC100507250, FUNDC1, ABRAXAS2, ZNF565, HCST, BNIP2, YWHAH-AS1, PTER, AKIRIN2, SKA1, RSBN1, PDE7A, MIR630, PTENP1, UPRT,
CUTC, LOC100506551, LOC100506922, AMHR2, PRMT1, SYNCRIP, C21orf91, C1orf162, CENPU, CFL1P1, MIR4751, FAHD2B, PSIP1, EBLN3P, ADGRG4, FEN1, MED6, PGAM1, GLRX, PTPN6, SNORD103A, PRKAB1, LSM14A, MYO1G, LINC01588,
TBR1, CCND3, IRAK4, UBR5, LINC00926, C20orf204, ZFX, LOC648771, MAP2K4, KLRG1, LOC256880, SNORA62, LOC643387, ZFP1, PPM1N, LOC100506804, ERI1, CD27-AS1, DNAJC12, SSBP2, TMEM217, RPL31, FLJ44635, SPRYD7, SLC25A23,
CLP1, ZNF85, TMEM161B-DT, H3C2, RPP30, PVRIG, MED4, TSGA13, CFP, SNORD45A, MIR2110, TACC1, LOC100132272, KTI12, TMEM126A, POU2F2, NFKBID, ITPKB, NDUFV2, PALB2, STIL, USP45, GUSBP4, COPS2, SUPT4H1,
SERF2-C15ORF63, MIR497HG, ZBTB37, C18ORF21, C10orf88, MARCHF7, CCDC73, MSS51, GEMIN2, LRRC70, RASGRF1, SP140, DNA2, RPL34, RAP1GDS1, U2AF1L4, CDC40, TGS1, MIR4742, NIPA1, RPL37, DAD1, BORCS5, LOC100289561, SCARNA10,
SYCE1L, AKAP11, NSL1, TENT2, PRMT9, DCPH1, CYP2R1, FOXN3, C16orf95, PPA1, ITGB2, TMSB4X, BTG1, CEP55, DDX3X, IER2, APOBEC3C, LOC100506321, MIR3651, SNORA1, FDX1, FAIM, RPL23AP53, FXN, SNX5,
CPM, ZNF416, MTFMT, PAQR8, LOC439994, LYPLAL1, TACR2, PSMB1, FOXP3, PSMD6, LOC100130746, RNF138, ITPR2, TLR9, GM2A, SNUPN, PRKCD, TIGAR, PKNOX1, C1orf220, ARHGAP11B, SYPL1, RWDD1, PPP2CA, CEP76,
MATR3, ZNF57, DMAC2L, MIIP, KDM8, ENTPD3-AS1, SRI, ARHGAP42, TSLIG2, MT-TA, SGPP2, TBX21, MBNL1, SNORA52, CD82, ARF6, GGA2, MCM5, UXT-AS1, PPP1R2, NFKB2, MYD88, SLC12A8, LOC730257, NOP14,
GLRX3, DYRK1A, LINC01560, KDM3A, TOB1-AS1, TDP1, MRPL35, RALGPS2, MIR3614, IGFLR1, FRA10AC1, ZNF792, FPGT-TNNI3K, FAAP24, ERCC8, TTLL13, HLA-DMB, PPM1K, LINC03040, RDM1, LIN9, CSNK2A3, STAC3, CMPK1, HMGN2,
NLRC3, HSD17B6, MND1, RTCA, UQCRC2, ZNF232, SH2B2, RPL23, PDSS1, RAP1B, SMG1P7, SYNGR2, SMG1P5, CDKN2AIP, ATP23, AP4B1-AS1, RAD51, ARPC5, CDV3, RPS14, BABAM2-AS1, RTN4IP1, RBM23, SNORD89, RAD17,
ETS1, CCT8, WBP4, LRRK1, GMIP, ASPHD2, WDR91, RAD9B, SNORA6, UIMC1, EOLA1, JPX, ST20, PLEKHA8P1, L3MBTL2, RNASEH2B, DCUN1D5, PSME3IP1, HACD2, MTRF1, RPS9, FBXO33, CCDC171, DTD1, LINC00526,
SLC71A2, METTL18, CTSS, LOC100129046, RPL5, TIMM23, TP53, LOC100133315, KICS2, UBALD2, ATF5, ZNF20, EFCAB7, GPALPP1, FCHSD2, TBC1D10C, SPCS2, WDPCP, ITGB7, CDC73, ARHGDIB, FMNL3, MRM3, ANAPC5, SORL1,
KRAS, MRAP, SNRPD2, EXOG, VPS29, ZCCHC7, GLRX2, CAPN11, LOC100505549, ZNF669, HMGB2, TMEM102, TSPYL2, HNRNPD, GNPDA2, DKFZP586I1420, MED7, SCARNA22, MT-TT, FANCB, UBE2A, SOCS1, TCP10L, RPL18, EXOSC3,
SNORD55, ADORA2A, GTF3A, RIOK2, SMG1P1, GALR2, UBE2J1, IMMP1L, SLC25A6, DPH5, ATF1, DNAJC9, EPC1, LOC100130172, RPSA, C19orf47, RBM17, ZNF460, DCPS, LOC401127, MIP, EIF3M, FAM151B, RPS16, UFL1,
CPSF4L, LOC100505991, SEPTIN6, WDR38, RBM27, LAT2, HELLS, RPL17, SNORA9, SNORA5C, LOC100507462, ATIC, RPA3, BCAR3, GCH1, FAM133B, SFR1, DRC9, RASAL2-AS1, CHORDC1, PRKX, SMARCA5, CCDC192, FSAF1, THAP2,
APRG1, RILPL2, MGAT3, TMEM131L, EIF4E, ICA1L, MIR4707, TZMP1, BORCS6, CHEK1, GEMIN8, PIAS1, SNORD101, LOC100288162, NUP93, EIF3K, HLA-DMA, UBE2N, MZT2A, PRDX6, MAK, RAG2, RSU1, RPS6, EXOSC8,
FIRRM, SEPHS2, PCNA, JAK3, MIR4271, IGBP1, USP24, SWSAP1, RPS4X, PIKFYVE, RPS20, PHF11, C4orf36, RBL1, BICDL3P, PTPRCAP, LRRC37BP1, CNOT6L, FERMT3, ZKSCAN4, STYX, TBCC, BBS7, SLC12A2-DT, POLR1F,
DDX18, DRG1, SDHAF2, NRSN2-AS1, HUS1, GEMIN6, JPH4, DLEC1, MSL2, TASOR, KIAA0040, LCTL, ELF1, LINC00115, SRP14, RPL17-C18orf32, MIR3656, AGL, NLRC4, MIR564, TINF2, UBE2D1, MTRNR2L1, DTD2, GUSBP2,
MTA2, GANC, ATXN3, SMDT1, ALOX12B, RADX, OLA1, PDCD10, KHDC1, HHAT, SNX3, SF3B6, LOC389906, ELMO2, ATP8A1, CEP57, IDNK, TOPBP1, UBLCP1, ARHGAP9, MRPS27, RALA, UTP3, C22orf15, PGBD4,
NUDCD2, ZSCAN16-AS1, TTC41P, SVBP, EIF3C, CATSPER2P1, LRTM3, ZNF837, LOC124685, UCHL5, SMAD2, PPP2R3C, LOC100507557, PLEKHG1, SYF2, MEF2A, NUDT7, PRKD3, RMI1, ARL8B, CNTF, RPLP1, METTL15, INTS15, TYW1B,
ZBTB20, SAMTOR, WDSUB1, MED30, ZC3H8, RAP2C, HNRNPF, ZNF124, R3HCC1L, NOCT, ABT1, LAMTOR5, VAMP7, EIF1B, TCEA1, PAPOLG, CMC4, DDB2, SMIM26, WARS2, NUP50, RPIA, RAD51C, NDUFA13, GFOD1,
ZNF441, MDH1, BORA, COX4I1, IL4R, H1-4, DHRSX, BCAS2, DCAF12, RPL36AL, GUSBP15, TCAF2, RABL3, DRC10, SLC7A5P1, TMEM18

Set: FARAGE
disease: non-Hodgkins lymphoma (Cell Line Ontology, CLO_0002997)
